# CARBENOXOLONE

Organism: Homo sapiens
Source: Harmonizome dataset DGIdb Drug Targets 2026
Set type: drug
Association: protein-drug associations by data aggregation and curation
Measurement: association by data aggregation

Genes (26):
PANX3 PANX2 PANX1 HSD11B2 GJA3 GJA4 GJA5 GJA8 GJA9 GJC2 GJD4 GJD3 GJA10 GJB4 GJC3 GJC1 GJB6 GJE1 GJB7 GJB1 GJB3 GJB2 GJB5 GJD2 GJA1
HSD11B1

Link: https://dgidb.org/results?searchType=drug&searchTerms=CARBENOXOLONE
